Organism: Mus musculus
Source: Gene Ontology annotations
Aspect: biological process
Evidence codes: IMP mutant phenotype

Genes annotated directly (2):
- Abca5 (ATP-binding cassette, sub-family A member 5): involved in, IMP PMID:32687853
- Lrp1 (low density lipoprotein receptor-related protein 1): involved in, IMP PMID:19718435

GO term: positive regulation of reverse cholesterol transport
Any process that activates or increases the frequency, rate or extent of reverse cholesterol transport.
Identifier: GO:1903064
Synonyms: up regulation of reverse cholesterol transport; up-regulation of reverse cholesterol transport; upregulation of reverse cholesterol transport
Parent terms: is a positive regulation of cholesterol transport; is a regulation of reverse cholesterol transport
Regulates: positively regulates reverse cholesterol transport
